Organism: Rattus norvegicus
Source: Alliance of Genome Resources disease annotations
Evidence codes: IEA electronic annotation

Associated genes (1):
- Cdh23 (cadherin-related 23): implicated via orthology, IEA based on CDH23 (Hsa), Cdh23 (Mmu)

Disease: autosomal recessive nonsyndromic deafness 12
An autosomal recessive nonsyndromic deafness that is characterized by prelingual onset with severe to profound, stable hearing loss and has material basis in mutation in the CDH23 gene on chromosome 10q22.
Identifier: DOID:0110467
Synonyms: autosomal recessive deafness 12; AUTOSOMAL RECESSIVE NONSYNDROMIC HEARING LOSS 12; DFNB12
Parent terms: is a autosomal recessive nonsyndromic deafness
